Organism: Caenorhabditis elegans
Source: WormEnrichr library GO Biological Process AutoRIF Predicted zscore
Set type: genes predicted for the term from their co-expression with genes already linked to it

Genes (200):
ace-2, acy-3, aex-3, ajm-1, alg-1, apa-2, atgp-1, bam-2, bicd-1, blmp-1, bug-1, C06B8.7, C09F9.2, C11E4.6, C34F6.10, cbp-1, cdh-1, cdh-3, cdh-4, cdh-9, cfi-1, chd-7, che-3, cla-1, clc-8,
col-99, cpna-2, crb-1, cst-2, daf-8, dapk-1, ddr-2, deb-1, dep-1, dgk-1, dig-1, dip-2, dlg-1, dlk-1, dnbp-1, dre-1, dys-1, egl-10, egl-15, egl-19, egl-8, emb-9, epg-5, ephx-1, epi-1,
eps-8, F10G8.8, F13D2.1, F21C10.7, F25F8.1, F26F12.3, F32B5.7, F39C12.1, F42C5.9, F43B10.1, F46H5.4, F54D1.6, fasn-1, fbn-1, fdgt-1, fln-2, fmi-1, frm-1, frm-3, frm-5.1, gck-4, gei-1, gei-8, gfrl-1, gid-2,
gldi-9, gon-1, grdn-1, grh-1, hda-4, hecd-1, hif-1, hlb-1, hum-4, hum-6, igcm-1, inx-1, jac-1, jmjd-3.1, jph-1, K09F5.6, kcc-2, ketn-1, klc-2, klp-3, klp-4, kpc-1, lam-1, lam-2, ldb-1,
let-2, let-526, let-805, lev-10, lin-14, lin-17, lin-59, lrk-1, lrp-1, lrp-2, madd-2, magi-1, max-1, mca-3, mig-38, mig-39, mig-6, mpz-1, mrp-1, myo-3, ncam-1, ncx-2, nep-2, nhr-119, nhr-3,
nid-1, nlr-1, pac-1, par-1, pat-2, pezo-1, pitp-1, plc-1, plx-1, plx-2, ptp-1, ptp-3, rbc-1, rga-9, rig-1, rig-3, rig-6, rpm-1, rrc-1, rsf-1, sel-2, set-16, shn-1, slo-1, sma-9,
sorb-1, spc-1, spv-1, ssl-1, sup-37, syd-2, syg-1, syg-2, T04B8.5, T23F2.2, T28C6.7, T28D6.4, tag-278, ten-1, tln-1, tmc-2, tmem-24, tns-1, tpa-1, tub-2, uggt-1, uig-1, unc-112, unc-116, unc-13,
unc-16, unc-33, unc-36, unc-44, unc-52, unc-53, unc-68, unc-70, unc-73, unc-82, unc-83, unc-89, vab-10, vab-19, W05F2.4, wdfy-3, wdr-62, Y39G10AR.11, Y64G10A.7, Y75B8A.6, zag-1, ZC190.4, zfh-2, ZK287.1, zoo-1

Gene set: muscle contraction (GO:0006936)
